inositol-1,3,4,5,6-pentakisphosphate 2-kinase activity
Candida albicans SC5314, Gene Ontology annotations

Catalysis of the reaction: 1D-myo-inositol 1,3,4,5,6-pentakisphosphate + ATP = 1D-myo-inositol hexakisphosphate + ADP + H+.

Identifier: GO:0035299
Synonyms: inositol pentakisphosphate 2-kinase activity
Parent terms: is a inositol pentakisphosphate kinase activity
Aspect: molecular function
Evidence codes: IBA biological aspect of ancestor

Genes annotated directly (1):
- IPK1 (inositol pentakisphosphate 2-kinase): enables, IBA
